Gene set: pla2g4a
Organism: Homo sapiens
Source: Harmonizome dataset GeneRIF Biological Term Annotations
Set type: biological term
Association: gene-biological term associations from literature-supported statements describing functions of genes
Measurement: association by literature curation
phospholipase A2, group IVA (cytosolic, calcium-dependent). This gene encodes a member of the cytosolic phospholipase A2 group IV family. The enzyme catalyzes the hydrolysis of membrane phospholipids to release arachidonic acid which is subsequently metabolized into eicosanoids. Eicosanoids, including prostaglandins and leukotrienes, are lipid-based cellular hormones that regulate hemodynamics, inflammatory responses, and other intracellular pathways. The hydrolysis reaction also produces lysophospholipids that are converted into platelet-activating factor. The enzyme is activated by increased intracellular Ca(2+) levels and phosphorylation, resulting in its translocation from the cytosol and nucleus to perinuclear membrane vesicles. [provided by RefSeq, Jul 2008] (NCBI Entrez Gene Database, 5321)

Genes (3):
TNF, PLA2G4A, PTGS2
